# DLX4 (distal-less homeobox 4)

Organism: Homo sapiens
Source: ChEA3 tissue library, ovary
Content: genes co-expressed with the factor in samples of this tissue

Co-expressed genes (300):
PRX, PAK4, SAMD4B, SYNGR4, MED29, RP11-81M19.3, CNOT3, EID2, PRPF31, RP11-61N20.3, FBL, TFPT, KCTD21, SELENOV, WSCD2, ALG8, RTN4R, CLNS1A, CSPG5, GFER, FAM171A2, RP11-438P9.1, RAB6B, CDKN2A, FAAHP1,
MRPS34, FAM241B, TSHR, TSEN34, POP4, RNPS1, MBOAT7, EEFSEC, RP11-174O3.1, RPS16, RP11-529A4.7, OTULINL, SUPT5H, GFRA3, PRAF2, FNDC10, HNRNPA3, PSMC4, PDK2, MLST8, RPS2P5, CDIP1, DNAJC11, MAFIP, PODXL2,
SYNGR3, ZNF598, DLL3, KPNA1, DYRK1B, BPIFA2, AC008984.6, TEDC2, ZNF282, RP11-529A4.12, ZNF212, DLX3, EID2B, PLD3, PHF13, APBB1, H1-10, NOC2L, RPS3, NDUFB10, MCM2, TIMM50, PRPF19, ADORA1, EFNB3,
TRHDE, FAM131C, RPS17P1, RP11-483E23.4, THRSP, NKX2-1, CDK11B, TTYH2, ESPNL, CABLES2, CKB, PIANP, CAMK2N2, ZNF358, ADGRB2, CPTP, MYG1, FAM117A, SLC25A23, AP000580.1, KCNC1, RBM42, SARS2, HOXD13, CLIP3,
ALX4, RAB9B, ARHGEF17, DMRTA1, EXOSC3P1, HNRNPM, SF3A2, MEN1, DVL3, TK1, FOXD4, KRT8, NDUFC2, SPINDOC, TWNK, IRF2BP1, NT5M, ODC1, VSIG10L, RP11-715J22.1, PRRT4, MYBL2, PAK1, RPL36AP15, MTA1,
AKIRIN2, STUB1, ATP6V0E2, CMTM5, RUVBL1, TRAF4, RP11-169K16.8, TUSC2, COPS3, CCNE1, FOXD4L1, TMC4, TBL3, RP3-337H4.6, CENPVL1, RP11-141O19.1, IMP4, THAP12P1, SPATC1L, YIF1B, FAM181A, ZNF511-PRAP1, HOXD11, ARFIP2, C1QL4,
TENM3, FGD1, FZD9, RP11-697E2.12, CATSPERZ, NRTN, HMGB3, YDJC, PKMYT1, SERTAD3, DPYSL4, ANTKMT, TUT1, RP11-736N17.11, DCTN3, NCS1, EIF3IP1, RP11-834C11.12, CDKN3, RPS2, NPW, AC112497.1, PCGF2, TM7SF2, UCHL1,
CACNG4, NRXN2, PCTP, FOXP4, OBSCN-AS1, RP11-49P4.7, MAP3K10, KRT18P20, CACNG5, NUBP2, GRK1, TMEM63C, TMEM185B, PIMREG, COX7B2, RNF187, SPATA2, DNTTIP1, SMPD4, TMEM132E, SERPINH1, SMIM45, CA2, ASIC1, CCNK,
CCDC177, BMP7, DUXAP6, TSR2, ZNF205, DUSP9, PTBP1, MAD2L2, AKT2, USP35, AMOTL2, RP11-364L4.1, TPBGL, ST8SIA2, CFAP298, FANCG, CSPG4, B4GALNT4, EZH2, PTTG1, AL034550.1, RPA1, TENT5B, MLF2, GOLGA2P2Y,
KRT18, CDCA5, LGI3, GP1BB, PRKAR1B, CCDC185, RNF26, CAPN5, SF3B4, COX10, RHBDL1, KCNE2, ATP5PF, PGP, LRRC4B, RRAGA, NTHL1, GLI2, CFL1, NRSN2, MRPS12, PHGDH, FOXG1, FUS, NAA60,
NLGN2, GAR1, PCDH8, FABP5P1, ALOX12B, PTPN23, C9orf40, PPDPF, TMEM203, FOXD3, ZNF648, CCDC78, VPS37D, USP39, TAF10, PNPLA2, UBE2J2, SAPCD2, ARX, FLYWCH2, SERPINH1P1, SIGMAR1, AHRR, MTX1, EPN3,
SMIM1, DNAJC4, PAQR4, MMP15, RAE1, MLLT1, UBALD1, SLC29A2, ADRM1, LAMC3, C1QTNF4, KHSRP, RRM2, NT5C, B4GALT5, HOXA5, WBP1, DMRT3, RNF208, RPSAP20, PFN3, MPP2, CHTF18, SEMA3G, HSPA9P1
